Organism: Homo sapiens
Source: Human Phenotype Ontology gene annotations

Genes with this phenotype in their diseases (5):
- BTK (Bruton tyrosine kinase): Bruton-type agammaglobulinemia (OMIM:300755)
- DCLRE1C (DNA cross-link repair 1C): severe combined immunodeficiency due to DCLRE1C deficiency (OMIM:602450)
- EPHB4 (EPH receptor B4): Meige disease (ORPHA:90186, frequent)
- IL2RG (interleukin 2 receptor subunit gamma): T-B+NK- severe combined immunodeficiency due to gamma chain deficiency (ORPHA:276, occasional)
- PNP (purine nucleoside phosphorylase): purine nucleoside phosphorylase deficiency (OMIM:613179)

Phenotype: Lymph node hypoplasia
Underdevelopment of the lymph nodes.
Identifier: HP:0002732
Parent terms: is a Abnormal lymph node morphology
